# RPS17B

Organism: Saccharomyces cerevisiae
Source: YeastEnrichr library PPI Hubs BioGRID 2018
Set type: interaction partners of the named gene

Genes (65):
- CRM1 (exportin CRM1)
- UBX2 (Ubx2p)
- YNK1 (nucleoside diphosphate kinase)
- DHH1 (DExD/H-box ATP-dependent RNA helicase DHH1)
- RPF2 (rRNA-binding ribosome biosynthesis protein RPF2)
- RPN11 (proteasome regulatory particle lid subunit RPN11)
- NAF1 (RNA-binding snoRNP assembly protein)
- RLP7 (Rlp7p)
- IRC22 (Irc22p)
- DBR1 (RNA lariat debranching enzyme)
- NOP58 (RNA-processing protein NOP58)
- PAT1 (deadenylation-dependent mRNA-decapping factor PAT1)
- SRO9 (Sro9p)
- SEC63 (protein-transporting protein SEC63)
- UTP10 (snoRNA-binding rRNA-processing protein UTP10)
- ESC1 (Esc1p)
- CDC28 (cyclin-dependent serine/threonine-protein kinase CDC28)
- SHR3 (Shr3p)
- SAM50 (SAM complex subunit SAM50)
- RPS0A (40S ribosomal protein uS2 RPS0A)
- PUF3 (mRNA-binding protein PUF3)
- CPR6 (peptidylprolyl isomerase CPR6)
- RPN10 (proteasome regulatory particle base subunit RPN10)
- UBP3 (mRNA-binding ubiquitin-specific protease UBP3)
- NOC4 (ribosome biosynthesis protein NOC4)
- HRR25 (serine/threonine protein kinase HRR25)
- SRB6 (Srb6p)
- RRP17 (rRNA-processing protein RRP17)
- NAB2 (mRNA-binding protein NAB2)
- NOP14 (snoRNA-binding rRNA-processing protein NOP14)
- HXT7 (hexose transporter HXT7)
- PAN5 (2-dehydropantoate 2-reductase PAN5)
- BFR1 (Bfr1p)
- SLF1 (Slf1p)
- NOB1 (rRNA-binding endoribonuclease)
- DRN1 (Drn1p)
- BRE5 (Bre5p)
- PUF2 (Puf2p)
- KRE33 (ribosome biosynthesis protein KRE33)
- ERG25 (methylsterol monooxygenase)
- VAM7 (Vam7p)
- UTP8 (Utp8p)
- GIS2 (mRNA-binding translational activator GIS2)
- RIO2 (protein kinase RIO2)
- SSZ1 (ribosome-associated complex protein SSZ1)
- UTP22 (rRNA-processing protein UTP22)
- GNP1 (glutamine permease GNP1)
- SKI3 (SKI complex subunit tetratricopeptide repeat protein SKI3)
- CDC48 (AAA family ATPase CDC48)
- RPN1 (proteasome regulatory particle base subunit RPN1)
- RPC82 (DNA-directed RNA polymerase III subunit C82)
- RAI1 (decapping nuclease)
- LSM1 (Lsm1p)
- ERV29 (protein ERV29)
- PWP2 (snoRNA-binding rRNA-processing protein PWP2)
- MDM32 (Mdm32p)
- ULP2 (SUMO protease ULP2)
- ENP1 (snoRNA-binding rRNA-processing protein ENP1)
- VAM6 (Vam6p)
- YEF1 (NADH/NAD(+) kinase)
- SSC1 (Hsp70 family ATPase SSC1)
- TSR1 (small subunit rRNA maturation protein TSR1)
- SSB2 (Hsp70 family ATPase SSB2)
- FIN1 (Fin1p)
- DSN1 (MIND complex subunit DSN1)
